Phenotype: Dilatation of mesenteric artery
Species: Homo sapiens
Database: Human Phenotype Ontology gene annotations
Description: Abnormal outpouching or sac-like dilatation in the wall of the inferior mesenteric artery or superior mesenteric artery .
Identifier: HP:0011934
Parent terms: is a Dilatation of an abdominal artery; is a Abnormal abdominal aorta branch artery morphology

Genes with this phenotype in their diseases (2):
- ENG (endoglin): telangiectasia, hereditary hemorrhagic, type 1 (OMIM:187300)
- TGFBR2 (transforming growth factor beta receptor 2): Loeys-Dietz syndrome 2 (OMIM:610168, 1/6)
